Organism: Homo sapiens
Source: Enrichr library Reactome Pathways 2024
Set type: genes taking part in a curated pathway
Resource: https://reactome.org/download-data

Genes (9):
IL23A, TYK2, IL12RB1, P4HB, IL23R, JAK2, IL12B, STAT4, STAT3

Gene set: Interleukin-23 Signaling
